GO term: deaminated glutathione amidase activity
Species: Xenopus tropicalis
Database: Gene Ontology annotations
Description: Catalysis of the reaction: N-(4-oxoglutarate)-L-cysteinylglycine + H2O = 2-oxoglutarate + L-cysteinylglycine.
Identifier: GO:0110050
Parent terms: is a hydrolase activity, acting on carbon-nitrogen (but not peptide) bonds, in linear amides
Aspect: molecular function
Evidence codes: IEA electronic annotation

Genes annotated directly (1):
- nit1 (nitrilase 1): enables, IEA
